# Osteoarthritis of the hand

Organism: Homo sapiens
Source: Enrichr library DisGeNET
Set type: genes associated with a disease
Resource: https://www.disgenet.org

Genes (39):
- BCAP29 (B cell receptor associated protein 29)
- IL4R (interleukin 4 receptor)
- RBFOX1 (RNA binding fox-1 homolog 1)
- IL4 (interleukin 4)
- IL1A (interleukin 1 alpha)
- PARD3B (par-3 family cell polarity regulator beta)
- TIMP1 (TIMP metallopeptidase inhibitor 1)
- CRP (C-reactive protein)
- VDR (vitamin D receptor)
- CCND1 (cyclin D1)
- PDGFRB (platelet derived growth factor receptor beta)
- DIP (interstitial pneumonitis, desquamative, familial)
- CILP (cartilage intermediate layer protein)
- IL13 (interleukin 13)
- KL (klotho)
- ACAN (aggrecan)
- IL6 (interleukin 6)
- IL1B (interleukin 1 beta)
- TIMP2 (TIMP metallopeptidase inhibitor 2)
- MATN3 (matrilin 3)
- COL2A1 (collagen type II alpha 1 chain)
- IGFBP3 (insulin like growth factor binding protein 3)
- DUS4L (dihydrouridine synthase 4 like)
- ASPN (asporin)
- ROR2 (ROR family WNT receptor 2)
- ALDH1A2 (aldehyde dehydrogenase 1 family member A2)
- CMC1 (C-X9-C motif containing 1)
- TGFB1 (transforming growth factor beta 1)
- MGP (matrix Gla protein)
- ESR2 (estrogen receptor 2)
- PTGS2 (prostaglandin-endoperoxide synthase 2)
- ESR1 (estrogen receptor 1)
- IL1RN (interleukin 1 receptor antagonist)
- ENPP1 (ectonucleotide pyrophosphatase/phosphodiesterase 1)
- HFE (homeostatic iron regulator)
- TRIB1 (tribbles pseudokinase 1)
- DIO2 (iodothyronine deiodinase 2)
- COL6A4P1 (collagen type VI alpha 4 pseudogene 1)
- TNFRSF11B (TNF receptor superfamily member 11b)
